increased circulating bicarbonate level
Mus musculus, Mouse Genome Informatics, Mammalian Phenotype annotations of single-gene genotypes

elevated concentration of inorganic salts that contain the -HCO3 radical in the circulation, which are an important factor in regulating the pH of the blood

Identifier: MP:0003016
Parent terms: is a abnormal circulating bicarbonate level

Genes whose perturbation gives this phenotype (5):
- Bsnd (barttin CLCNK type accessory beta subunit): Bsnd<tm1Suc>/Bsnd<tm1Suc> PMID:21593186; Bsnd<tm1.1Suc>/Bsnd<tm1.1Suc> PMID:21593186
- Cldn17 (claudin 17): Cldn17<em#Prso>/Cldn17<em#Prso> PMID:35681477
- Edn2 (endothelin 2): Edn2<tm1Ywa>/Edn2<tm1Ywa> PMID:23676500
- Oxgr1 (oxoglutarate (alpha-ketoglutarate) receptor 1): Oxgr1<tm1(KOMP)Vlcg>/Oxgr1<tm1(KOMP)Vlcg> PMID:23934124
- Slc26a4 (solute carrier family 26, member 4): Slc26a4<tm1Sole>/Slc26a4<tm1Sole> PMID:20375274
